# ZNF192

Organism: Homo sapiens
Source: Enrichr library BioPlex 2017
Set type: proteins that physically interact with the named protein or belong to its complex
Resource: http://bioplex.hms.harvard.edu/

Genes (16):
- ZKSCAN4 (zinc finger with KRAB and SCAN domains 4)
- ZSCAN20 (zinc finger and SCAN domain containing 20)
- RGS3 (regulator of G protein signaling 3)
- ZSCAN32 (zinc finger and SCAN domain containing 32)
- ZNF397 (zinc finger protein 397)
- ZNF483 (zinc finger protein 483)
- WDR46 (WD repeat domain 46)
- ZNF444 (zinc finger protein 444)
- ZNF232 (zinc finger protein 232)
- ZNF169 (zinc finger protein 169)
- ZNF396 (zinc finger protein 396)
- TIMM50 (translocase of inner mitochondrial membrane 50)
- ZNF324B (zinc finger protein 324B)
- ZNF263 (zinc finger protein 263)
- PGBD1 (piggyBac transposable element derived 1)
- RPL14 (ribosomal protein L14)
